Organism: Rattus norvegicus
Source: Gene Ontology annotations
Aspect: biological process
Evidence codes: IBA biological aspect of ancestor; IC inferred by curator; IEA electronic annotation; IMP mutant phenotype; ISO sequence orthology; ISS sequence or structural similarity

Genes annotated directly (11):
- Scn10a (sodium voltage-gated channel alpha subunit 10): involved in, IEA
- Cacna1c (calcium voltage-gated channel subunit alpha1 C): involved in, ISS; ISO
- Scn3b (sodium voltage-gated channel beta subunit 3): involved in, IBA; IEA; ISO
- Scn2b (sodium voltage-gated channel beta subunit 2): involved in, IBA; IEA; ISO
- Scn4b (sodium voltage-gated channel beta subunit 4): involved in, IBA; ISO
- Camk2d (calcium/calmodulin-dependent protein kinase II delta): involved in, ISO
- Cacna1d (calcium voltage-gated channel subunit alpha1 D): involved in, IC PMID:21859974
- Sptbn4 (spectrin, beta, non-erythrocytic 4): involved in, ISS; IEA; ISO
- Scn5a (sodium voltage-gated channel alpha subunit 5): involved in, IMP PMID:29457789; ISS; ISO
- Ank3 (ankyrin 3): involved in, ISS; ISO
- Scn1b (sodium voltage-gated channel beta subunit 1): involved in, IBA; ISO

Further genes annotated to more specific terms (5):
- Cacna2d1 (calcium voltage-gated channel auxiliary subunit alpha2delta 1)
- Trpm4 (transient receptor potential cation channel, subfamily M, member 4)
- Cacna1g (calcium voltage-gated channel subunit alpha1 G)
- Cacnb2 (calcium voltage-gated channel auxiliary subunit beta 2)
- Hcn4 (hyperpolarization activated cyclic nucleotide-gated potassium channel 4)

GO term: membrane depolarization during cardiac muscle cell action potential
The process in which cardiac muscle cell membrane potential changes in the depolarizing direction from the negative resting potential towards the positive membrane potential that will be the peak of the action potential.
Identifier: GO:0086012
Parent terms: is a membrane depolarization during action potential; part of cardiac muscle cell action potential
Child terms with annotated genes: membrane depolarization during AV node cell action potential (5); membrane depolarization during SA node cell action potential (4); membrane depolarization during Purkinje myocyte cell action potential (3); membrane depolarization during bundle of His cell action potential (3); membrane depolarization during atrial cardiac muscle cell action potential (3)
